6-phosphogluconolactonase activity
Schizosaccharomyces pombe, Gene Ontology annotations

Catalysis of the reaction: 6-O-phosphono-D-glucono-1,5-lactone + H2O = 6-phospho-D-gluconate + H+.

Identifier: GO:0017057
Parent terms: is a carboxylic ester hydrolase activity
Aspect: molecular function
Evidence codes: EXP inferred from experiment; IBA biological aspect of ancestor; IEA electronic annotation

Genes annotated directly (1):
- pgl1 (6-phosphogluconolactonase): enables, EXP (part of pentose-phosphate shunt, oxidative branch) PMID:9872416; IEA; IBA
